Glycolysis
Homo sapiens, PathWhiz, Enrichment Map gene sets

Identifier: PW088241

Genes (14):
- ALDOB (aldolase, fructose-bisphosphate B)
- BPGM (bisphosphoglycerate mutase)
- ENO1 (enolase 1)
- G6PC1 (glucose-6-phosphatase catalytic subunit 1)
- GALM (galactose mutarotase)
- GAPDH (glyceraldehyde-3-phosphate dehydrogenase)
- GPI (glucose-6-phosphate isomerase)
- HK1 (hexokinase 1)
- PFKM (phosphofructokinase, muscle)
- PGAM1 (phosphoglycerate mutase 1)
- PGAM2 (phosphoglycerate mutase 2)
- PKM (pyruvate kinase M1/2)
- SLC2A2 (solute carrier family 2 member 2)
- TPI1 (triosephosphate isomerase 1)
